# abnormal presacral vertebrae morphology

Organism: Mus musculus (genes given as human orthologs)
Source: Harmonizome dataset MPO Gene-Phenotype Associations
Set type: phenotype
Association: gene-phenotype associations from phenotyping studies of knockout mice
Measurement: association by various assays depending on phenotype

any structural anomaly of the vertebrae anterior to the sacrum (Mammalian Phenotype Ontology, MP_0000459)

Genes (183):
ACVR1, ACVR2B, ASXL1, ASXL2, AXIN1, BMAL1, BMP4, BMP5, BMP7, BMPER, BRDT, BTG2, CACNA1S, CBX2, CBX5, CCN2, CDX1, CDX2, CDX4, CHRD, CHUK, COL10A1, COL2A1, COMMD3-BMI1, CPAP,
CYP26A1, DACT1, DCHS1, DEAF1, DHRS3, DLL1, DLL3, DMRT2, DNM3OS, DNMT3B, DSCC1, DVL2, E2F6, EFNA1, ESCO1, EYA1, FAT4, FBN1, FGFR1, FGFR2, FGFR3, FGFRL1, FKBP8, FLNB, FOXC1,
FSHR, FST, FSTL1, GDF11, GNAI3, GSC, HELLS, HOXA10, HOXA11, HOXA3, HOXA4, HOXA5, HOXA6, HOXA9, HOXB2, HOXB3, HOXB4, HOXB5, HOXB6, HOXB8, HOXC10, HOXC4, HOXC6, HOXC8, HOXC9,
HOXD1, HOXD11, HOXD3, HOXD4, HOXD8, HOXD9, HS2ST1, HYAL2, IDUA, IGF2, JMJD1C, KAT2A, KAT6A, KDM7A, KMT2A, KY, LASP1, LFNG, LMNB1, LMO4, LRP5, LRP6, LTBP3, MBTD1, MESP2,
MLLT3, MSGN1, MTA1, MTF2, MYF5, MYF6, NACC1, NDC1, NDRG2, NELL1, NKX3-2, NOTO, NPR2, NPR3, NRARP, OAS1, PAX1, PCGF2, PCSK5, PDGFRA, PDS5A, PGAP1, PHC1, PHC2, PKDCC,
PNN, PPP5C, PRRX1, PSEN1, PSIP1, PTK7, PYY, QRFPR, RAI1, RARA, RARB, RARG, RETREG3, RING1, RIPPLY1, RNF2, ROR2, RPL24, RPL38, RPS7, SCMH1, SCN8A, SEMA3A, SF3B1, SHH,
SIX1, SKI, SLC44A5, SMARCAD1, SOX11, SOX5, SP3, SP8, SPNS2, SUMF1, SUZ12, TACC3, TAPT1, TASP1, TBX1, TBX15, TBX18, TBX6, TBXT, TENM4, TERT, TM9SF4, TSHZ1, TWSG1, UBA2,
USP14, WFIKKN1, WNT3A, WNT7A, WNT9A, ZBTB16, ZC3HC1, ZMPSTE24

Link: http://www.informatics.jax.org/searches/Phat.cgi?id=MP:0000459
